Organism: Homo sapiens
Source: Gene Ontology annotations
Aspect: biological process
Evidence codes: IBA biological aspect of ancestor; IDA direct assay; IEA electronic annotation

Genes annotated directly (2):
- ABAT (4-aminobutyrate aminotransferase): involved in, IBA
- ALDH5A1 (aldehyde dehydrogenase 5 family member A1): involved in, IDA PMID:9683595; IEA; IBA

GO term: GABA catabolic process
The chemical reactions and pathways resulting in the breakdown of gamma-aminobutyric acid (GABA).
Identifier: GO:0009450
Synonyms: 4-aminobutanoate catabolic process; 4-aminobutanoate catabolism; 4-aminobutyrate catabolic process; 4-aminobutyrate catabolism; GABA catabolism; gamma-aminobutyric acid breakdown
Parent terms: is a amino acid catabolic process; is a non-proteinogenic amino acid catabolic process
